Gap junction beta-2 protein (Cx26)
Therapeutic Target Database, literature-reported target

Gene: GJB2
Synonyms: Connexin-26
Class: Gap junction-forming connexin
Function: Gap junctions are dodecameric channels that connect the cytoplasm of adjoining cells. They are formed by the docking of two hexameric hemichannels, one from each cell membrane. Small molecules and ions diffuse from one cell to a neighboring cell via the central pore. Structural component of gap junctions.

Drugs by highest clinical status
Investigative: octanol (inhibitor)
